microRNA set: RP11-519M16.1
Species: Homo sapiens
Database: miEAA, NPInter mature

microRNAs (2):
hsa-miR-6866-3p, hsa-miR-205-5p
